ARRDC3
Homo sapiens, miEAA, NPInter mature

microRNAs (79):
- hsa-miR-532-3p
- hsa-miR-325
- hsa-miR-4303
- hsa-miR-760
- hsa-miR-29a-3p
- hsa-miR-3149
- hsa-miR-1260b
- hsa-miR-2054
- hsa-miR-551b-3p
- hsa-miR-576-3p
- hsa-miR-633
- hsa-miR-520d-5p
- hsa-miR-27b-3p
- hsa-miR-216a-3p
- hsa-miR-196a-3p
- hsa-miR-367-3p
- hsa-miR-618
- hsa-miR-516a-3p
- hsa-miR-587
- hsa-miR-19b-2-5p
- hsa-miR-520a-5p
- hsa-miR-30e-3p
- hsa-miR-642a-5p
- hsa-miR-2052
- hsa-miR-373-3p
- hsa-miR-3157-5p
- hsa-miR-520b-3p
- hsa-miR-105-3p
- hsa-miR-19a-3p
- hsa-miR-520e-3p
- hsa-miR-556-3p
- hsa-miR-1226-3p
- hsa-miR-1252-5p
- hsa-miR-514b-3p
- hsa-miR-3074-3p
- hsa-miR-6835-3p
- hsa-miR-302e
- hsa-miR-29c-3p
- hsa-miR-16-1-3p
- hsa-miR-634
- hsa-miR-101-3p
- hsa-miR-548o-3p
- hsa-miR-514a-3p
- hsa-miR-409-5p
- hsa-miR-3163
- hsa-miR-372-3p
- hsa-miR-384
- hsa-miR-125b-2-3p
- hsa-miR-411-3p
- hsa-miR-139-3p
- hsa-miR-20b-3p
- hsa-miR-224-5p
- hsa-miR-302d-3p
- hsa-miR-516b-3p
- hsa-miR-188-3p
- hsa-miR-607
- hsa-miR-7-1-3p
- hsa-miR-1260a
- hsa-miR-144-3p
- hsa-miR-302a-3p
- hsa-miR-29b-2-5p
- hsa-miR-30b-3p
- hsa-miR-545-3p
- hsa-miR-19b-1-5p
- hsa-miR-1257
- hsa-miR-140-3p
- hsa-miR-2355-5p
- hsa-miR-221-3p
- hsa-miR-7-2-3p
- hsa-miR-30d-3p
- hsa-miR-302b-3p
- hsa-miR-4325
- hsa-miR-616-3p
- hsa-miR-520c-3p
- hsa-miR-371a-3p
- hsa-miR-568
- hsa-miR-30a-3p
- hsa-miR-3174
- hsa-miR-3065-3p
